Organism: Homo sapiens
Source: Alliance of Genome Resources disease annotations
Evidence codes: IAGP association of genotype and phenotype; IEA electronic annotation

Associated genes (4):
- SPTB (spectrin beta, erythrocytic): implicated via orthology, IEA based on β-Spec (Dme)
- SPTBN1 (spectrin beta, non-erythrocytic 1): implicated via orthology, IEA based on β-Spec (Dme)
- SPTBN2 (spectrin beta, non-erythrocytic 2): implicated, IAGP | implicated via orthology, IEA based on Sptbn2 (Mmu), β-Spec (Dme)
- SPTBN4 (spectrin beta, non-erythrocytic 4): implicated via orthology, IEA based on β-Spec (Dme)

Disease: spinocerebellar ataxia 5
An autosomal dominant cerebellar ataxia that is characterized by the early-onset of cerebellar signs and eye movement abnormalities with a very slow disease progression, and has material basis in mutation in the SPTBN2 gene.
Identifier: DOID:0050882
Synonyms: SCA5; spinocerebellar ataxia type 5
Parent terms: is a autosomal dominant cerebellar ataxia
